Organism: Macaca mulatta
Source: Gene Ontology annotations
Aspect: biological process
Evidence codes: IBA biological aspect of ancestor; IEA electronic annotation; ISS sequence or structural similarity

Genes annotated directly (4):
- ADIPOQ (adiponectin, C1Q and collagen domain containing): involved in, ISS
- LPL (lipoprotein lipase): involved in, ISS
- MAFA (MAF bZIP transcription factor A): involved in, IBA; IEA
- SLC30A8 (solute carrier family 30 member 8): involved in, IBA; IEA

Genes annotated directly: involved in, IEA (12):
APOA2, EGR1, GIP, GPLD1, GUCA2B, HNF4A, IRS2, NEUROD1, PFKL, RASAL2, THBS1, ZBED3

Further genes annotated to more specific terms (29):
AGER CYP7A1 ERN1 FSHB FSHR GAS6 GPER1 IGF1R KAT5 KCNB1 MLXIPL OGT PCK1 PCK2 PRKAA1 PRKAA2 PRKACA PTPRN PTPRN2 RAB11B RAB11FIP2 RACK1 RPTOR SLC12A7 SLC39A14
SOX4 TRA2B UCP2 USF1

GO term: response to glucose
Any process that results in a change in state or activity of a cell or an organism (in terms of movement, secretion, enzyme production, gene expression, etc.) as a result of a glucose stimulus.
Identifier: GO:0009749
Synonyms: response to glucose stimulus
Parent terms: is a response to hexose
Child terms with annotated genes: cellular response to glucose stimulus (29)
